SEMA4C
Homo sapiens, miEAA, NPInter mature

microRNAs (63):
hsa-miR-1208 hsa-miR-1224-3p hsa-miR-1233-3p hsa-miR-1258 hsa-miR-125a-3p hsa-miR-125b-1-3p hsa-miR-1285-3p hsa-miR-1286 hsa-miR-1296-5p hsa-miR-138-2-3p hsa-miR-141-3p hsa-miR-16-1-3p hsa-miR-181a-3p hsa-miR-181b-5p hsa-miR-181c-3p hsa-miR-181d-5p hsa-miR-1908-5p hsa-miR-1914-3p hsa-miR-193b-3p hsa-miR-1972 hsa-miR-19a-3p hsa-miR-19b-1-5p hsa-miR-205-3p hsa-miR-214-3p hsa-miR-2278
hsa-miR-28-3p hsa-miR-2909 hsa-miR-31-3p hsa-miR-3124-5p hsa-miR-3139 hsa-miR-3144-3p hsa-miR-3179 hsa-miR-3191-3p hsa-miR-339-3p hsa-miR-369-3p hsa-miR-376a-3p hsa-miR-376b-3p hsa-miR-4262 hsa-miR-4287 hsa-miR-4290 hsa-miR-4319 hsa-miR-4458 hsa-miR-4500 hsa-miR-498-5p hsa-miR-520g-3p hsa-miR-520h hsa-miR-542-3p hsa-miR-543 hsa-miR-544b hsa-miR-548q
hsa-miR-550a-5p hsa-miR-570-3p hsa-miR-585-3p hsa-miR-600 hsa-miR-612 hsa-miR-623 hsa-miR-663a hsa-miR-670-3p hsa-miR-7-2-3p hsa-miR-708-3p hsa-miR-744-3p hsa-miR-762 hsa-miR-98-5p
